Starch utilization system complex
Homo sapiens, Enrichr library Jensen COMPARTMENTS

Set type: proteins located in a subcellular compartment
Resource: http://compartments.jensenlab.org/

Genes (17):
ABCC8, CMAS, CYP2C9, DPP4, FXYD5, GCG, GLP1R, HNF1A, INS, MGAT4C, NTSR1, PIRT, PPIG, PRM1, RRBP1, SLC2A14, SLC2A3
